microRNA set: Myogenesis
Species: Homo sapiens
Database: miEAA, miRPathDB Reactome mature

microRNAs (5):
hsa-miR-155-5p, hsa-miR-885-5p, hsa-miR-204-5p, hsa-miR-200a-3p, hsa-miR-194-5p
